Carcinoma cervical
Homo sapiens, miEAA, MNDR precursor

microRNAs (19):
hsa-mir-196b, hsa-mir-99b, hsa-mir-146a, hsa-mir-203a, hsa-mir-135b, hsa-mir-126, hsa-mir-101-1, hsa-mir-21, hsa-mir-218-2, hsa-mir-361, hsa-mir-218-1, hsa-mir-129-1, hsa-mir-27a, hsa-mir-506, hsa-mir-99a, hsa-mir-375, hsa-mir-20a, hsa-mir-433, hsa-mir-590
